# U4 snRNP

Organism: Aspergillus nidulans FGSC A4
Source: Gene Ontology annotations
Aspect: cellular component
Evidence codes: IBA biological aspect of ancestor; IEA electronic annotation

A ribonucleoprotein complex that contains small nuclear RNA U4, a heptameric ring of Sm proteins, as well as several proteins that are unique to the U4 snRNP, most of which remain associated with the U4 snRNA both while the U4 snRNP is free or assembled into the U4/U6 snRNP or into a series of spliceosomal complexes.

Genes annotated directly (8):
- ANIA_01260 (U4/U6-U5 snRNP complex subunit PRP31): part of, IBA
- ANIA_01495 (putative small nuclear ribonucleoprotein SmG): part of, IBA; IEA
- ANIA_01802 (mRNA splicing protein SMD2): part of, IEA
- ANIA_02007 (putative small nuclear ribonucleoprotein SmD3): part of, IBA; IEA
- ANIA_02105 (mRNA splicing protein SMD1): part of, IBA
- ANIA_06735 (mRNA splicing protein SME1): part of, IBA; IEA
- ANIA_10561 (small nuclear ribonucleoprotein-associated protein): part of, IBA
- ANIA_10966 (small nuclear ribonucleoprotein F): part of, IEA

Identifier: GO:0005687
Synonyms: snRNP U4
Parent terms: is a spliceosomal snRNP complex
